Disease: Auriculocondylar syndrome
Species: Homo sapiens
Database: Orphanet rare diseases and associated genes
Description: A rare, genetic dysostosis with predominant craniofacial involvement characterized by bilateral external ear malformations, mandibular condyle hypoplasia, microstomia, micrognathia, microglossia and facial asymmetry. Additional manifestations include hypotonia, ptosis, cleft palate, full cheeks, developmental delay, hearing impairment and respiratory distress. Significant intra- and interfamilial phenotypic variation has been reported.
Identifier: ORPHA:137888
Parent terms: is a Otomandibular dysplasia; is a Branchial arch or oral-acral syndrome; is a Genetic branchial arch or oral-acral syndrome

Associated genes (3):
- PLCB4 (phospholipase C beta 4): disease-causing germline mutation(s), PMID:22560091
- EDN1 (endothelin 1): disease-causing germline mutation(s), PMID:24268655
- GNAI3 (G protein subunit alpha i3): disease-causing germline mutation(s), PMID:22560091
